Phenotype: resistance to chemicals: decreased (2,4-D)
Species: Saccharomyces cerevisiae S288C
Database: Saccharomyces Genome Database phenotype annotations
Parent terms: is a resistance to chemicals: decreased

Genes whose perturbation gives this phenotype (27):
- BIM1 (microtubule-binding protein BIM1): reduction of function, systematic mutation set PMID:34663920
- CHD1 (chromatin-remodeling ATPase CHD1): reduction of function, systematic mutation set PMID:34663920
- CTT1 (catalase T): null, classical genetics PMID:12839777
- ECM22 (Ecm22p): reduction of function, systematic mutation set PMID:34663920
- GRX1 (dithiol glutaredoxin GRX1): null, classical genetics PMID:12839777
- GRX2 (dithiol glutaredoxin GRX2): null, classical genetics PMID:12839777
- HSP104 (chaperone ATPase HSP104): null, classical genetics PMID:12839777
- HSP12 (lipid-binding protein HSP12): null, classical genetics PMID:12839777
- HSP26 (chaperone protein HSP26): null, classical genetics PMID:12839777
- HSP42 (heat shock protein HSP42): null, classical genetics PMID:12839777
- HSP78 (chaperone ATPase HSP78): null, classical genetics PMID:12839777
- MKK1 (mitogen-activated protein kinase kinase MKK1): reduction of function, systematic mutation set PMID:34663920
- PDR1 (drug-responsive transcription factor PDR1): null, classical genetics PMID:11906193
- PDR18 (ATP-binding cassette multidrug transporter PDR18): null, classical genetics, extended lag-phase PMID:21831043
- PDR5 (ATP-binding cassette multidrug transporter PDR5): null, classical genetics PMID:11906193
- RPS14A (40S ribosomal protein uS11 RPS14A): reduction of function, systematic mutation set PMID:34663920
- SIT4 (type 2A-related serine/threonine-protein phosphatase SIT4): reduction of function, systematic mutation set PMID:34663920
- SKY1 (serine/threonine protein kinase SKY1): reduction of function, systematic mutation set PMID:34663920
- SPI1 (Spi1p): null, classical genetics PMID:12839777
- SQS1 (Sqs1p): reduction of function, systematic mutation set PMID:34663920
- SSA1 (Hsp70 family ATPase SSA1): null, classical genetics PMID:12839777
- SSA4 (Hsp70 family chaperone SSA4): null, classical genetics PMID:12839777
- SSE2 (adenyl-nucleotide exchange factor SSE2): null, classical genetics PMID:12839777
- SWI3 (Swi3p): reduction of function, systematic mutation set PMID:34663920
- TPO1 (polyamine transporter TPO1): null, classical genetics PMID:11906193
- VMA2 (H(+)-transporting V1 sector ATPase subunit B): reduction of function, systematic mutation set PMID:34663920
- VMR1 (putative ATP-binding cassette multidrug transporter VMR1): null, classical genetics PMID:20846144
